Organism: Homo sapiens
Source: ChEA3 tissue library, lymphatic
Content: genes co-expressed with the factor in samples of this tissue

Co-expressed genes (300):
ZNF697 ENTPD7 WWC2 TBC1D12 AC090094.1 DOCK4 ATP6V1C1 TMTC3 PSORS1C1 ITGA2 SMIM13 MEGF10 C3orf70 ATL3 NRP2 ZNF792 MAGT1 SFT2D3 PTK2 DAB2 RNF217 ARRB1 MPZL1 RP11-292B8.2 ATP6V1A
YES1 TRIM23 ZYG11B LCA5 ARHGAP29 PRRG2 PAPSS2 FMNL2 ECPAS GPRASP3 DPY19L2P3 IPO11 HSP90AB3P GAPDHP59 PAFAH1B2 PTPN14 NECTIN3 AC073052.1 ATF6 RP11-709A23.2 TJP1 CDC42BPA AGPS CTNNA1 SKIC3
EVI5 CAMSAP2 NPHP1 HIP1 CTBP2P8 TBC1D16 SLC26A2 P4HA3 TBC1D8 TXNRD3 SPIRE1 LMBR1 MRC1 HEATR5A SGSM1 EIF2AK4 CALHM5 ARHGEF12 PIH1D2 CLTC DIAPH2 SH3BGRL2 PECAM1 CRK RAPGEF2
PTPN11 ZNF770 BMPR2 NPM1P39 MYL10 KIF1B FHIP2A C1orf216 BACE2 TCAF1P1 RP11-100N21.1 FAM74A4 LAMA4 DLL4 PCDHGB4 CPEB3 RP11-490H24.5 FZD4 IL6ST MCTP1 RNLS MYRIP SHE FBXO28 SACS
AC068522.4 RP11-317B17.4 APLP2 BUD13P1 SNX33 WWTR1 WASF3 PLK2 PLS3 TEX2 RP11-329A14.1 TM4SF18 THRAP3P1 RP11-117N2.2 ZFYVE9 C5orf24 ARHGAP21 RP11-162P23.2 JAG1 MID2 GNG12 ZNF354C ATP8B5P GPR161 CNIH4
RP11-45M22.4 CDR2L NCKAP1 ICMT PPFIBP1 CNRIP1 CRIPTOP5 RPL13AP25 MYZAP SCD5 TNPO1 KLHDC8B DCUN1D4 TTC23L PDILT NFIB ABLIM3 FNIP2 ARHGAP12 FTH1P12 DISP1 ERC1 SNX19 RP11-887P2.3 CBX3P1
DNAAF8 RBMS3 ANO10 CDKL1 C15orf62 MEMO1P1 CBX3P9 SAMD8 AFAP1L1 KCTD12 RP11-397G5.2 RPS6KA2 SLC6A4 BCAT1 CALCRL HECTD1 SMIM17 APP RP11-46A10.6 STMN1P1 KBTBD11 RP11-536C10.12 TCEAL6 FTH1P11 SLC17A5
RP11-540D14.8 RP11-320P11.1 MFAP3 UNC93B3 ACSBG2 FTH1P10 RP11-1060J15.3 RUSC2 PSMD1 RP11-697E2.7 DTWD2 KRT8P31 OR14K1 ZFYVE9P1 PRSS12 RPL26P19 HK2P1 PUDPP2 SNURF RP11-261C10.8 CTD-2561J22.3 RP11-326E7.1 LAMB1 ALX4 FABP5P11
TSPAN9 CADPS2 CRACD CSTL1 VDAC1P4 RELL1 TBC1D3JP RP11-228M15.1 RBM17P2 CTC-329H14.1 KDR SEL1L CTNND1 MPRIPP1 CNN3 RP13-383K5.4 CTSL PRXL2A CUBN B3GLCT ZBTB46 ARHGAP18 PTGFRN RPL13P6 THBS1
BCL6B AKAP12 SLC38A2 KCTD15 HSPD1P16 SLC35D4 TFPI SEC23A TXNDC5 FNDC3A LAMC1 RNF14 RP11-472B18.1 ATE1 FAT4 RTL8B RP11-506B6.7 SASH1 CTTN PPM1E ZC3H12C C20orf144 MYH10 UBR3 RPS6KC1
DYNLL1P2 SH3TC2 FAM171B HEY1 CRIM1 RP11-365D23.4 MAGOH3P IGHV3-62 GNS POLR2CP1 VKORC1L1 MYO10 TMEFF1 VPS37C TMEM217 RP11-618P17.4 RCOR1 COL4A1 PDLIM1P4 CTNNB1 LOXL4 C7orf25 NAP1L1P2 TUBB3P1 FCHO2
FTH1P20 TGIF2-RAB5IF RAI14 MAGI1 GNG11 SH3PXD2B NUAK1 FEZ2 ZNF614 RP4-800M22.2 OR2D3 OPA1 CTDSPL ATMIN RP11-568K15.2 ARHGEF28 CASP14 HNRNPA3P6 SPTBN1 RP11-479I16.2 PIEZO2 DOCK9 LRCH2 UBTD2 FGD5

Transcription factor: ZNF112 (zinc finger protein 112)
